Organism: Sus scrofa
Source: Gene Ontology annotations
Aspect: biological process
Evidence codes: IBA biological aspect of ancestor; IEA electronic annotation; ISS sequence or structural similarity

Genes annotated directly (2):
- GRP (gastrin releasing peptide): involved in, ISS; IBA; IEA
- MEF2C (myocyte enhancer factor 2C): involved in, ISS

GO term: positive regulation of behavioral fear response
Any process that activates or increases the frequency, rate or extent of behavioral fear response.
Identifier: GO:2000987
Synonyms: positive regulation of behavioural fear response
Parent terms: is a positive regulation of defense response; is a positive regulation of behavior; is a positive regulation of fear response; is a regulation of behavioral fear response
Regulates: positively regulates behavioral fear response
